Transcription factor: ZFP30 (ZFP30 zinc finger protein)
Species: Homo sapiens
Database: ChEA3 tissue library, upper GI
Content: genes co-expressed with the factor in samples of this tissue

Co-expressed genes (300):
SRARP, LINC03043, EDDM3A, PIGPP2, FAM27E2, RP11-1348G14.7, RP11-474C8.5, THAP12P6, MTNR1A, RP11-289I10.2, ETF1P1, FGF17, CTC-281F24.2, CFAP141, MTND5P5, RP1-161N10.1, CDKL4, XXBAC-BPG32J3.22, GNAZ, SHANK1, RPL12P34, NKX2-4, ZSCAN5A, NATP, AC018892.3,
PRR9, TRIM51, BTLA, SERPINE3, RP11-550C4.4, MYT1, LCNL1, RP5-961K14.2, PCDHB9, GTF2IRD1, CLEC2L, CHRNA7, KIF1A, TEDDM1, GPR22, BANF1P1, DNAJC19P5, LINGO2, MAPDA, MAST1, SCRT1, NEUROD4, MSANTD2, RPEL1, SYCE2,
EPB41L4A, USP47, HNRNPA1P57, PXYLP1, NSG1, RPS15P9, AC006195.2, CLDN19, SGIP1, SSX3, CA10, RPL35P1, EBF3, CMKLR2, HSPA4L, ZNHIT3, CHD5, LARP1BP3, FBP1, CT45A2, WI2-2373I1.1, RP11-279E1.1, DDX11L9, RPL12P20, NGLY1,
CACYBPP1, PTH2, P2RY4, RPS7P7, CLEC18C, MTATP6P3, HNRNPA3P4, CCR12P, RAB6B, RPS16P8, PGM5P4, MAP4K1, RPL21P40, CLNK, RP11-432B6.3, AP000350.6, PIP5K1B, FGF13, RPL23AP21, VN1R82P, LL0XNC01-116E7.1, CTXN3, CADM1, XXBAC-B444P24.10, SMG9,
EFCAB5, RNF212B, KSR2, FNDC9, HPX, PAX4, TNFSF11, NR4A3, RP3-418A9.3, PSIP1, ANKRD24, AARS2, STXBP1, CTC-303L1.1, TTC8, CBX4, HRH3, ARL4AP2, KCTD6, GREB1L, CIROZ, RIF1, CELF4, STMN1, TRIM13,
ID4, H2BC6, SOBP, ERC2, MCHR1, RPL10P3, TAC1, PKNOX1, CNTNAP3B, CFAP119, RP1-102G20.2, TMEM179, SCN3A, ETFDH, UBXN2B, LSAMP, RP11-178C3.6, OLFM1, CSTF3, MTCL3, DDX25, CASS4, RPL32P29, CCBE1, WDR59,
MOV10L1, ZNF514, RPSAP27, IL12RB1, RASA4CP, CDC42SE2, RP11-178C3.1, STAC, AC008753.3, PINLYP, H2BW2, APBA1, RP1-138B7.4, SIDT1, ATL1, RGSL1, RP11-526K21.2, ZNF660, METTL15, ARHGEF38, NKAIN1, VPS4B, NBEA, GDF9, SRCIN1,
TENT4B, RP11-377D9.1, TERB1, RPL9P32, PRM3, ANK2, CTB-31N19.4, RIMKLA, BLACE, PKIA, ECEL1P2, JRK, FRG1FP, RP11-492I2.1, QTRT2, ATP5PDP4, C6orf141, IL17RD, KLHL36, CTC-539A10.7, PCDHA7, NANOGP1, TBC1D24, RP11-365D9.1, ZNF714,
SOS1, NAP1L4P3, CCDC28A, RP11-44F21.4, PCMTD1P2, MRGBP, CYLD, IFITM9P, RPL36P2, PAK5, CTC-512J14.1, PPP1R3A, GRID1, ORC4, RP11-543B16.1, RPL7P58, RUFY3, NLGN2, OR7E13P, GABRR3, HRK, MPPED2, RPL31P54, RP13-383K5.4, TEX21P,
APBA3, AOX3P, OXCT1, SALL4, EPHA5, MEX3A, RPS10P28, ZNF260, CYRIA, AC092933.4, KMT5B, PGAP1, DNAJC25, VENTXP4, FREM1, PLEKHM3, FBXL13, HDAC6, ZDBF2, TRIM69, SDCCAG8, ZNF826P, PCDHGA1, RP3-405J10.5, DNAJC21,
GPR62, ETFB, ZNF611, ANKRD36B, DIRAS2, SLC27A3, FBXO43, PRDM12, CCDC186, C1orf174, GAGE1, CLEC4E, KRTDAP, C3orf49, RBM45, AL691477.1, PDILT, CATSPER2P1, KIAA1614, MATR3, PTPRD, FAM221A, INA, PCDHA11, TRIP11,
TXNL1, HNRNPCP2, CAMK4, DCC, GOLGA7B, CCDC154, SP140L, MFSD8, GUCY1A1, FSTL4, GPR27, CPLX1, FOXL2NB, PCNX4, OMA1, RNASEK-C17orf49, RAB11FIP4, ATP5F1AP2, ZNF791, CCDC90B, PRKCB, ALK, TMEM145, DLGAP1, GNRHR
